# H3K4me3 GM12878 hg19 (part 2 of 2)

Organism: Homo sapiens
Source: Enrichr library ENCODE Histone Modifications 2015
Set type: genes marked by a histone modification in a cell type, from ChIP-seq
Resource: http://genome.ucsc.edu/ENCODE/downloads.html

Genes, continued:
SNAP91, ARHGAP12, TMEM25, NEURL3, PAXBP1-AS1, ENDOG, ZFAND2B, CPSF3, MIR191, WBP2, ATG12, DIS3L, C2CD3, MEI1, TAF6, HACD1, CHAC2, TXNL4B, ZNF843, FTL, NRG4, PAX5, MICOS13, IL17RD, DNMT3A,
MIR3676, SLC71A3P, THOP1, NDUFV3, PPP1R12A, ING1, TTC7B, R3HDM4, LETM1, GPC2, TRAPPC5, BMP2, CIMIP5, MYH10, PRXL2C, PSCA, ILDR2, RETREG1, LEPROTL1, BCR, C11orf65, TMEM42, PHF8, UBE2J1, BLOC1S5,
MCRIP2, IDH2, EHHADH, ITPRIPL2, RGS17, ZNF121, SMAGP, ZNRF2P1, RRP36, FBXW7, NPRL2, GFOD2, RPL32P3, MVK, EVI5L, ANXA4, INO80C, DNAJC9, PHF7, HYKK, KIRREL2, CCR4, RPS6KA5, ZDHHC23, FAU,
HMOX2, MMP15, PRXL2B, KDM4D, SMIM8, ABHD6, DISP2, CLGN, DR1, H2BC5, CFAP263, PXYLP1, LOC100506012, B9D1, CCDC198, MAP3K14, MAP4, ARHGEF11, GBE1, FAM151B, ENTPD2, EFNB1, NME4, DOCK6, CYB5R2,
SEC61A2, ARHGAP11B, BATF3, CDK11B, PBX1, JADE2, LOC339874, RALYL, KLRF1, PPARG, PTPA, RTL10, PCYOX1, FKBP8, CXXC4, WASHC2A, TMEM11, GLMP, THEM4, NFATC4, HEG1, ARHGAP22, RHOBTB3, QKI, PPFIA3,
HSPA1L, ELMO2, LOC84989, HPGDS, BSN, UPF3A, PTPMT1, FMNL2, USP20, CELSR2, WHRN, DNM3, BBS5, KATNAL2, APOLD1, PIPOX, GATA3, RAET1K, ESRP1, KCNK3, AIMP2, MIR4783, OAF, MIR196A1, SH3PXD2B,
LOC100131193, MROH8, LOC731223, LOC401431, HSD17B14, C7orf57, L3MBTL4, AKAP8, PLOD1, ZNF781, CD72, IGLON5, ZNF618, KLF13, BAIAP2, TMEM86A, LOC100505681, LOC100130275, TSHZ2, NAA80, TMEM138, DCPS, SPNS3, HARS2, SLC38A9,
LOC100506930, ZNF10, PIGS, PRKACB, SURF4, H2AC20, SEPTIN7P9, FHAD1, DDX12P, CCNE2, WIZ, SETD1A, TP53INP2, FLYWCH2, ZNF629, CACNB3, SPECC1, SLC7A7, LOC731275, C9orf78, ZNF432, SLC25A13, BMS1, MIR4285, GSTP1,
MYH9, SNORD1B, TAF6L, VPS35L, MPPED2, RBP1, ATG2A, SSH2, ZBTB8B, G3BP1, IFT20, GPRC5A, SNORD72, P2RY14, MIR18A, HS3ST1, CDK10, PLLP, FIBCD1, GARIN2, ICOSLG, PEX13, FAM168B, PAK6-AS1, MRPS2,
DDO, SLC9A8, MAGI3, MOB3A, TIE1, MIR648, PTGS2, RERG, POU2AF1, TBCK, CHMP7, TENT5A, KCTD6, CD40LG, OCEL1, BICD1, IFTAP, GNAL, ZNF579, SCN4B, NOPCHAP1, HAR1B, AP5S1, LAMP5, NAT9,
APPL1, PROX1, SNAI1, YTHDF2, TTC39C, CCDC9, IDH3G, ZC3H4, PHF21A, LOC100506083, ENDOV, SCO2, ST8SIA5, CCDC85A, PJVK, LINC00466, ZNF827, DAGLA, ZNF385A, SWSAP1, SLC25A27, HEXD, OPLAH, TGOLN2, PPME1,
DRC9, ZSWIM2, LRFN3, SOX7, GHRL, DHX38, OSM, RABEPK, TMOD2, ULBP3, DUSP3, ARMC5, GLIDR, CCDC82, TRAPPC4, HIPK3, ST6GALNAC6, ABCB10, ITSN1, C1QTNF1, LINC-PINT, DNAAF2, PPAT, FSAF1, LURAP1,
GTF2H1, COLGALT2, DCAF1, KIF13A, MIR3651, LOC645513, USE1, RBPMS2, ATP6V1C2, MVB12A, KCNJ5-AS1, SLC29A1, ASH1L, HOATZ, FAM3A, TUBB4B, SLC22A15, C2CD5, LOC100130987, ABLIM3, FRMPD1, RPP40, TSGA10, DNAJB12, ABHD11,
COX14, LOC439994, LOC100131366, SNORD10, AEBP1, TTC23L, SMIM10, ZNF133, COMMD10, PEX11B, EXD3, CTDNEP1, STX7, LYSMD1, WDR7, LOC100506428, SPAG7, C16orf86, DDHD2, RPS2, RNF121, LNPEP, CBX3, DNAI3, LOC100505678,
LOC400752, PLS1, NKG7, AIRIM, SPATA4, IFT43, STAR, VCF2, CENPH, LOC100506649, KIF24, TPR, TRIB1, COX11, WDR17, ANTKMT, BLOC1S5-TXNDC5, CNKSR1, TRPV3, ADGRF3, ZNF653, TRIM7, NT5C1A, CHDH, CABYR,
LGALS17A, CPEB2, SNORA50C, DARS1, ITGAV, SYNPO2L, SNORA65, CLEC6A, LOC440434, ZNFX1, SIX5, LOC285540, RAB42, SLC24A3, SHISA3, NOL3, RBM20, DGKD, ZNF236, LOC728084, DNAJA3, LOC284080, PLXND1, ARHGAP42, CPEB1,
OTUD3, NUP188, BORCS8, CAPN1, ZNF285, SLC4A11, RPAP1, LGI3, DDX5, DHRS4L1, NPL, LINC00114, PRKACA, MEX3B, POMGNT2, ANKRD29, SNORD12C, DCXR, SDHAP3, CLPB, EFHC1, DNAJC27, EPG5, LOC100505806, CENPS,
PROSER2, YJU2, KRT222, TIMM50, RPL27A, SCN8A, POLG, ZNF826P, BANF1, TMCC3, SNORA3A, AP5B1, PCDHGB7, ACTR3C, SIGLEC15, POU3F2, MAP4K1, UBN2, SIGLEC14, TPST2, DLG4, CCL5, DET1, HIGD2B, FCHO2,
TMEM65, TRAF5, IKBIP, DNAH7, FOSL2, SCYL2, EHMT1, LPAR1, PC, VPS11, NEK8, TOE1, SNORD12, MIR564, WDR82, PBK, ZDHHC6, APH1B, NIBAN2, ZNF511, NLRP3, TOX4, NELFA, SOX2, CAMKK1,
APOM, MIR4796, UBE2E1, ST3GAL3, ARB2BP, GPN3, FLJ35946, MYCL, SNX21, PLEK2, FAM81A, GPX7, RRP7BP, CLPTM1, CCDC38, TFAP2E, PFN4, KCTD20, RAB11FIP5, ADAMTS17, RBMS1, SH2D3A, TTC32, TTLL7, LOC100131347,
CUL4A, IL11RA, SCML2, AJUBA, TAF4, MRPL54, SLC6A8, LTA4H, DCAF6, LOC344967, PLD2, CCDC63, SH3GL3, PLCB2, STX4, SFXN2, EEF1AKMT3, ZNF252P-AS1, HOXA7, ABT1, SFR1, PGM2L1, CASTOR3P, PDIA3, NFS1,
SMIM7, KCTD11, ANKRD20A11P, CNRIP1, ABCG2, DIS3L2, URGCP, TSEN34, TLCD3A, UBTF, VPS13B, U2AF2, UVSSA, NDRG1, EPHX1, DNAAF19, MYO5B, MIR1292, CERCAM, PGAP6, GUSBP5, GPHN, RAD51AP2, NSL1, SH3BGRL3,
CYP7B1, LOC100128338, GJA3, HYAL3, CCNI2, LOC80054, BCAP29, C5orf15, MIEN1, LOC442421, LOC100499227, MT1E, RUSC1-AS1, GPATCH1, XPO5, FGFR1OP2, CCR8, PLS3, PCDHGB6, NUP88, SMYD2, SNX11, EFCAB12, SHPK, UBTD1,
SP2, TENT4B, SLC52A2, KCNJ4, HDAC2, TRMT5, APOBEC3B, RHPN1-AS1, CKAP2, NSMAF, GTF2H2C, SNORD76, ZNF585B, CLPSL2, RAB39A, C1QL4, RBM8A, KAT8, CNOT9, MIR623, LTBP2, CAPRIN2, MGC16703, BMPR2, KLHDC1,
RTN1, MAVS, KAT6A, IDI1, TEN1, PITPNM3, ZFP37, KIF9, GSTA4, CNOT2, ANKEF1, IFT52, HSD52, GTF3C6, SLC2A1, SCAF1, MEIS2, USP3, MIR4767, SNORA62, SLBP, POM121C, ARL4D, HLA-H, MAPK9,
RANBP9, LOC147804, SMPDL3B, PTS, CD6, COQ8A, MTFR1, TUBB4A, CDK2AP2, LOC728323, MIR4664, FKRP, CYP27A1, RANBP2, APOBEC3D, LVRN, CENPT, CAMK2D, LOC100288069, EOMES, TRMT11, HTT, HENMT1, DPEP2, RAB2B,
SH3BP4, ZBBX, MIR4774, RNLS, TRAF3IP2, MDK, TPRN, PKN3, LOC387647, C5orf22, ALDH2, MTHFS, BCOR, ASCL1, UQCR11, OLFML2A, XK, EHD3, METTL8, EPAS1, BRWD1, YWHAH-AS1, DLEU2, SGF29, CXXC1,
KDELR3, TSC22D2, MOB4, C17orf107, ZFAT-AS1, STK33, IFT22, ZNF112, MLLT6, ZKSCAN5, ZNF181, DGCR6L, COL4A4, LOC100129387, SCAI, MTMR3, ZMYM6, CFAP20DC, PPP2R5A, TYRO3, ZNF286A, SMAD4, BOLA3, DIRAS2, SLC25A15,
ENTPD7, LNP1, NXN, C16orf46, SFT2D1, PXDC1, MIR3687, INAFM1, LOC653653, PLEKHO1, PAWR, CSF1, ERICH3, H4C1, CLBA1, KLF16, NIPA1, NPAT, CBX3P2, MAP3K1, POMK, KAZALD1, ZNF878, PPP1R35, PTRH2,
ERCC6L2, OSBP2, LOC729156, FBXO41, PFKFB4, FAM124A, NPEPPS, ADGRA2, CD70, MERTK, SYCE2, GJC3, ZFP2, RABL2A, ALKBH7, BOD1L1, RASA4, FEM1B, EXOSC8, TIPARP-AS1, ALDH3A2, YWHAEP7, CHD2, ARIH2OS, CFAP43,
MANEAL, CBLL1, CALM2, SNORD27, BBS4, FAM86HP, CACNB4, CEP104, HOMER1, NTPCR, LINC00494, ZIK1, SNORD89, P4HTM, C3orf52, NUCB2, CCNJL, MPPE1, SMIM26, LOC91450, CBL, SRP72, SNORD83B, VMA22, GALNT13,
DNAJC13, CPQ, CDNF, ZNF286B, MIR1282, CMKLR1, SEC61B, TXLNA, ABHD1, FZD5, MATCAP1, LOC100506033, PRR5-ARHGAP8, PBXIP1, VWA3B, MELTF-AS1, ARHGAP4, TMEM164, AP1S3, STAU2, NKIRAS1, BSN-DT, EIF4G3, CHRNA5, CLN6,
UBN1, PEAK1, YIPF6, STRN3, SP1, ZNF69, GPR150, PDIK1L, RENBP, C1GALT1C1, LOC100286938, JRK, GCNT2, CDK20, RUFY4, H4C3, CNTROB, STX8, CFAP299, MIR4482, ZNF420, HAUS7, PACS2, MIR1204, HOOK2,
LOC728743, LOC100507462, LOC283335, IRAK3, ZNF253, CDK5R2, HSPA12A, LOC100128682, PPARD, TMTC2, BPNT1, SAXO2, STARD10, STXBP6, FDXR, CLDN1, MIR4462, ZNF470, KRT10-AS1, FRRS1, SUPT7L, SEC11A, HELQ, FOS, TTC22,
FOXO4, THOC3, C3orf80, ARSD, PDCD11, ZBTB37, SNORD25, SNAP23, METTL25, CCDC51, ZNF777, TBX1, ASB16-AS1, DPY19L2, ZNF721, DORIP1, MT1L, LOC100271722, DSTYK, ATP5PF, MTIF2, ZNF529, ZNF467, RPS10-NUDT3, TNFRSF10B,
TOPORS, HSCB, MACROD1, ATXN10, RPS27L, EIF1AX, EPB41L4A, CNNM3, NPY1R, ERLN, PAXIP1, SHARPIN, SREK1IP1, LIMA1, TIMM29, GTF2H2C_2, LSM11, CCDC39, ANKDD1A, FAHD2B, HOXC9, MIR4322, MGC45800, ERAL1, RAB43,
TMEM256, GNB3, CCDC6, TCAF1, C16orf54, LGALS3, LAP3, TLE5, CCNA1, LOC100129931, SIRAL1, CITED4, TOR4A, CCZ1, CRTC1, GCHFR, TESMIN, PGBD2, DNAJC7, PPM1N, LGALSL, PALS2, PPM1J, ANKRD31, CCNE1,
VMP1, NPC1, RTEL1-TNFRSF6B, CLEC12A, CCDC137, RPAIN, RNF103-CHMP3, SLC12A5, TFEC, TASOR, EPHA7, GNMT, AUTS2, CAVIN3, PCED1A, SMPD3, MTHFR, CCDC28B, RPS6KB1, MECOM, LARP6, NUP160, LACC1, P2RY2, TNFSF12,
PHKA1, DERL2, GNG8, DUSP1, RNF123, SP110, SAC3D1, DTX3L, CCDC57, SUGP2, CISD2, KCNV1, TOB2P1, MBNL1-AS1, PANK4, MIR128-1, SIAH3, ZNF682, ZNF613, DLGAP1-AS1, PTENP1, B3GAT1, ANKRD36BP2, CEP162, CCDC126,
FN3KRP, DCHS2, PMCH, LOC100379224, CARNS1, LRRC1, CD164, SUPT3H, MRTFA, HAX1, ANKRD26, MEIOC, WFS1, ZNHIT3, MN1, SLC15A3, FDX1, CCDC186, HCG25, OASL, WARS2, ITGAX, USP5, MIR1184-1, KLRF2,
PYGL, GLB1L2, WDR26, ZNF813, TMEM229B, TTC31, ZNF688, FBF1, STIM1, EREG, BLMH, RAC1, ZNF300, DNAJC28, TYMSOS, ZNF321P, COPE, DBNDD2, TNFRSF11B, EFCAB6, LOC202181, UBAP2, DNAH12, MTARC2, SHOC2,
DENND10P1, TRIOBP, DDX39B, ZNF440, ZFX, MAPKAPK5-AS1, CRY1, OXCT1, LOC149837, MRPL48, DENND2B, MYO1D, FANCE, NFE2L2, MTMR9, PON3, TBC1D8, FGD1, SERHL2, HSD11B2, RASL11B, STXBP1, ADGRG5, C3AR1, TRIB3,
LENG1, SPATC1, SOS1, PTPN12, CFAP69, LOC728723, EOGT, MRPL9, ZNF630, MIR638, NONO, SHROOM1, CEP126, PBRM1, SLC33A2, LOC389765, LOC100507557, ING3, LYRM4, PTPN18, BCKDK, IGSF9, DYNLRB1, RCOR1, GGACT,
ROGDI, TCF7, AACS, TCEANC, RAB12, PRMT2IP, DNPEP, RNU4ATAC, CRTC3, DYNC1I1, NME5, NAP1L3, MZT2A, RARS1, LOC148709, RSL1D1, SEMA5A, SPIB, FBXO48, SCPEP1, SNORD110, CEP170B, TIMM8A, FSIP1, STX5,
ERICH6, SNORD60, TTL, AMIGO1, MRPL2, COPG1, PUF60, NMT1, USP27X, TOMM5, INTS11, RASA1, SNORD68, CHORDC1, GGN, MLF2, HEPH, OR2L13, LOC388906, ZNF200, EEF1DP3, SCAMP2, ANKRD24, LOC100130581, ZNF547,
DNMT3B, KLHL17, SNORD58C, TLK2, LOC100507589, WASHC2C, RAD51AP1, MIR17, ANKRD40, ELOVL3, RNF25, POP4, DNASE1L3, DXO, PDZD9, MVD, KCNN2, PSMD6, POMC, LRRIQ1, TMEM63A, PPP2CB, RHCG, NUDT15, TTLL3,
SNORA44, IFT88, XYLT1, KBTBD3, ARMH4, ARL3, GLIPR1L1, OR1F2P, GCLM, POLDIP2, LZTR1, YPEL2, REX1BD, MYBL1, SNORD74, LOC100507218, GLMN, GNPTG, ZNF846, HACD4, SLC71A2, LOC100507240, STRADA, NEUROG3, LMAN2L,
ZNF223, LOC642846, FCRL2, NPPC, VAMP4, VSTM2L, PSMB5, BMP8A, SNAP47, ZNF527, SLC35F2, CYB561D2, MAP1A, RPRD2, COA4, TATDN3, NAA25, ZBTB3, ICAM1, AKAP7, PLXNA2, LRRIQ3, XRCC6, BMP8B, PIP4K2B,
BLVRB, C15orf62, C17orf75, ALG14, OAZ3, ATP10D, C19orf12, SLC66A3, CUX1, KAT2B, RGS2, FRMD3, TLR4, DFFB, MIR3662, TLR2, PRKCE, COA5, TMEM53, LRCH3, WHAMMP3, ASAP3, ANKS1A, CA5B, CENPM,
CENPN, HLX, ACVR2A, STON1, BIN1, PTBP2, NIBAN3, AIG1, JAM3, AP1AR, SIRPA, VSNL1, CYP2J2, PGGHG, AMIGO2, ABCA11P, FRAT2, SNORA71C, DHRS4L2, ZNF695, AGPAT5, AP4S1, GORASP1, JKAMP, GRTP1,
SNORD15A, NHLRC1, TXN2, CEP120, BZW1, HLA-DRB5, RLN2, KCNS3, RPAP2, ROCK1P1, OTUD5, NDUFAF1, ATAD3B, LINC00309, FMO4, STAP1, MAST2, FIRRM, RASAL1, CAMKV, MRPS18C, BNIP5, CD28, ASAP2, PAPOLB,
PRICKLE1, CDC20B, RNF146, CLEC7A, SH2B1, SVBP, MIR3621, PECR, RNF38, EDDM3B, SLC40A1, ZNF562, FBXO6, PRPF31, CARD8-AS1, MCMDC2, RPRD1A, TMEM80, SPCS1, WHAMMP2, XCR1, LIN9, CLEC17A, TPGS1, GPAT4,
SORBS3, RPRM, ZNF486, DENND2C, SCARNA13, IDE, TMEM45A, PLSCR3, SYT17, WDR81, RIBC2, ERCC1, ACTRT3, FAM174C, ST20-MTHFS, WIF1, TMEM201, ALG10B, FBXW9, LMO2, ABHD14B, FBXL6, HDAC6, DHDH, ABCB8,
CPNE2, RNF150, RFC4, PRELID2, LOC643542, OLFML2B, PTMS, TNFRSF14, PSMA3-AS1, FOXJ1, AHI1-DT, TMEM17, SVIL, SNORA26, LOC440700, NRG2, DNAH14, MCIDAS, ITGAM, FBXO32, MIR3714, ACOXL, NHEJ1, SNX32, HTRA2,
CUL7, TMEM192, FMO5, SEC14L2, LMNB1, TSR3, MGAT1, FAM111A, TBCE, ANKRD35, JOSD2, MARCHF9, PPP3R1, PGAM1, LOC400027, MED19, GPN1, TMCO4, PAN3, STK11IP, GUSBP2, PDGFRB, ZNF837, DTX4, FBXO11,
CABP1, DNAH8, COPZ1, MPST, HIPK2, ANGPTL6, DDX3X, EIF5A, GSK3A, TTC21A, CNN2, ADAM9, HELZ, ATP12A, SPPL2A, MFGE8, BAZ2A, UBE2D4, SPACA5, LRRC4C, LINC00092, LARP1B, PKIG, TROAP, PDE9A,
GLRA3, ZZEF1, DLD, NDUFS7, RMND5B, TMEFF1, FBXW11, TMSB15A, RAD17, LRTOMT, FAS, NLRP14, CPOX, SPRYD7, SNHG4, RAB36, CHSY1, IL17D, CXCL8, MED24, RPL28, ZNF319, ST13, LINC00173, SSBP1,
ARHGAP29, SNPH, LPIN2, CTNNA2, EIF3I, FLT3, UBE2H, MTFP1, TNRC6A, CTDSP1, NRP2, THAP11, APH1A, MIR330, COMMD9, TACC3, IL13RA1, CTSA, FDXACB1, MEAF6, TAF9, CFAP70, PROCA1, LOC643733, SMOX,
ZNF625-ZNF20, LOC154872, ACRBP, CWC15, CMAHP, MYEF2, MX1, LGMN, CASP6, AGPAT4, HARS1, LOC641298, APBB1IP, KITLG, RAB3IP, PTRHD1, EIF3F, YIPF1, BTG4, REM1, LOC100507217, C8orf33, RXFP3, FILIP1, MED11,
MYO5C, PGM5, EFNA4, LATS1, POLR2L, IFI27L2, KLF7, ZFYVE28, SNORA81, TMEM50B, SLC26A2, FOCAD, LOC100507053, LHX6, MTRFR, FLJ41941, IL23A, SERF2, TMEM150A, MON1A, UFSP2, SANBR, AKIRIN2-AS1, PLCB1, VWCE,
FAM161B, KCNK15, ZNF221, KLHL35, LOC100131655, PLEKHM3, CCN1, SPEF1, KIF1B, TIAM1, UNK, ZNF740, KCTD10, CT62, ZNF577, GRHL1, C3orf62, NPHP1, PARP2, LOC641518, ZDHHC15, MED14, MIR596, PM20D2, SLC41A1,
RASSF5, ZNF628, H2BC18, ISY1, PIGB, KCNQ1OT1, ARMC3, CHD3, CDHR1, PHRF1, ZNF83, POLR3F, PPP6R1, C11orf91, ZNF514, ZNF274, ENPP5, LOC100505738, ZNF573, ZFAT, SPATS2, SPMIP4, LOXL3, FLRT3, LOC386758,
CERT1, TMEM123, CDKN1A, SLC27A1, VPS26B, HTT-AS, POLA1, NKX6-2, LRRC27, ADRB2, TMEM126B, FHL1, SCARNA16, FADS3, EED, ADGRB2, WWC2, CHST3, CENPBD1P, LYL1, JAZF1-AS1, RBBP5, CYP46A1, NRN1, ARID1A,
GNAZ, ZNF334, HMMR, NR1H2, IGF2BP3, TMEM129, SNRPD2, TST, LOC63930, SCYL3, TSHZ1, TAF10, LOC284408, MTHFD2L, ABCG4, PRKAA2, SPATA2, GPR34, HSPBAP1, ENO1, DSE, EMC1, HDAC4, PELP1, LOC100506190,
PLCD3, DUSP23, LOC441009, ZNF525, PDCL3, PDLIM3, CC2D2A, ZNF696, MIR19B1, C1R, RNF130, MIR1234, CORO7-PAM16, ORC4, BICDL1, ERVK13-1, PRR34, TRAF4, DBIL5P, SPNS1, CD9, ARHGEF39, USP25, SOX12, IVD,
ATP1B2, GPR3, SMIM43, CASS4, GUSBP1, LOC643339, ORAI2, PLOD3, KIAA0040, LOC100630918, UBAC2, OCA2, RBM42, WWC2-AS2, SNORD139, UBE2S, VPS33A, SACK1H, CEACAM1, HTR7P1, LOC645676, LOC387723, TAF5L, SPTSSB, SCIN,
MLF1, NR2F6, MIR4470, LINC01530, TMEM214, ZBTB32, METTL27, WDR31, SYNPO2, ABHD13, DSC3, NELFCD, LRFN2, HSPA6, FOXD1, POLR1B, SAMD14, MAP3K12, MIR4697, MIR4784, LOXL4, MTAP, AGMAT, LOC729852, NFKBID,
TRPC1, HEATR5B, TUBG2, SNTA1, SNORD95, DTWD2, FANK1, SERINC4, CASP5, ACBD7, COMMD3, CMTM7, LOC220906, ATOSA, RDX, RAP1GAP2, TNRC6B, MS4A4A, SNORD54, PLA2G4C, KCNB2, DYRK1A, SNORD16, CEP70, ADCK1,
GTF3C1, SLFN11, IRF2BP2, MIR3678, MYOF, KYNU, SPRYD3, CIDECP1, RCOR2, SYT9, NDUFAF5, PFN2, EMP1, MRPL45, TSTD1, NUDT8, PMEL, SMDT1, ZCCHC2, KRT18, LGALS8-AS1, PPIL1, FAM219B, SIRPB1, ZNF2,
PSMC5, CCL4, RNF144B, DKKL1, LOC100131289, MITF, COPA, ZNF540, APP, CPE, PMS2P4, RAB40B, FBXO30, EFCAB13, ZNF623, LOC100128788, MYCBP2, SUMO3, ZFAND1, TOMM20L, PROSER3, RNF14, HSD11B1, F11R, LOC285548,
MTTP, RAB21, SYNGR1, LOC284798, RPSA2, ATL2, GALC, CAND2, TM9SF1, SIAH2, IZUMO1, ARHGEF9, SYN1, CAMK1, DEF8, TSPAN19, IFNA14, SDHAP1, CLSPN, NCR3LG1, CRB3, RASGEF1B, SELENOM, INPP5E, STRA13,
METTL26, PPIL6, SIRT4, RAB33A, NBPF1, TRAPPC6B, AAAS, C19orf44, KLF3, ZNF503, CDKL2, LOC144571, ARHGEF12, KCTD3, PLEKHA8P1, ACBD4, GPS1, HIGD2A, CAPG, SPINK2, LRRC8C-DT, SLC49A3, COPZ2, C1orf162, RSPH3,
TRABD2A, CDC14B, FZD9, EGR4, RXRA, CEP89, CAMTA2, ARID3A, TVP23B, VGLL2, RABL3, SYPL1, LOC282997, DRC8
